# eye morphogenesis

Organism: Danio rerio
Source: ZFIN single-gene phenotypes, by affected structure or process
Aspect: biological process

The process in which the anatomical structures of the eye are generated and organized.

Genes whose perturbation gives this phenotype (3):
- ambp (alpha-1-microglobulin/bikunin precursor): (process quality) WT + MO1-ambp ZDB-PUB-070122-38
- tcf7l1a (transcription factor 7 like 1a): (arrested) tcf7l1a<m881/m881> ZDB-PUB-090105-3
- fkrp (fukutin related protein): (disrupted) AB + MO3-fkrp ZDB-PUB-091215-30; (disrupted) AB + MO2-fkrp ZDB-PUB-091215-30

Further genes annotated to more specific terms (197):
abhd12, adamts10, adamts16, agrn, ahctf1, ahi1, alcama, alox12, alx1, arl6ip1, armc9, atoh8, atp6ap1b, atp6ap2, atp6v0ca, atp6v0d1, atp6v0e1, atp6v1e1b, atp6v1f, atp6v1h, atxn7, axin1, banp, bbs1, bbs9,
bcl6aa, bcor, bicdl1, cactin, cdh11, cdh2, cdh4, cdh6, cdipt, cdk5, cdk5r1b, cdk5r2a, cenpw, cep290, cerkl, chd7, chm, cldn3c, cplx4a, crb2a, crim1, crk, crkl, cyfip2, dag1,
dct, dctn1a, dharma, dio3b, dmbx1a, dmbx1b, dnase1l1l, dnmt1, dnmt3bb.1, dnmt3bb.2, doy, draxina, dry, dusp26, dync1h1, efnb2a, eftud2, egr1, emx2, epb41l5, exoc5, eys, fgf8a, fn1a, foxc1a,
foxd3, foxe3, foxg1a, fto, fzd8a, gart, gdf6a, glis2b, hdac1, hes4, hist2h3ca1, hmx1, hspa8, id2a, ift70, insm1a, ipo13b, iqce, irx1a, irx2a, irx7, itga5, kars1, kif3b, lama1,
lamb1a, lgsn, llgl1, lmo2, lrp2a, lum, mab21l1, mab21l2, marcksa, mcrs1, mdka, meis1b, mib1, mmp14a, mych, ndr2, nek2, nphp4, nr2e3, ntn1a, nup107, obscnb, ocrl, paf1, paics,
pals1a, pard3ab, pax2a, pax6b, pcsk7, pde6c, pde6d, pdzd7a, pitx2, plod3, plxna1a, plxna2, poc1b, popdc1, prkci, prpf3, prpf31, prps1a, psmd6, ptch1, ptk2ab, ptpra, rab11fip4a, rab18b, ran,
ranbp9, rarga, rax, rbm24a, rbp4l, reep6, rerea, rnf2, rp2, rpgrb, rpgrip1, rx1, ryk, sacs, sec13, sema4aa, sema6a, sema6ca, six6b, six7, slbp, smad5, smarca4a, smarca5, stra6l,
sufu, tatdn1, tbcd, tbl3, tcf4, tdgf1, tfap2a, thrb, tln1, top2a, toporsa, traf4a, vars1, vps45, vsx2, wars1, wdr43, wnt11f2, wnt5b, zic1, znf503, znf703

Identifier: GO:0048592
Parent terms: is a sensory organ morphogenesis; part of eye development
Child terms with annotated genes: compound eye morphogenesis (2); eye photoreceptor cell differentiation (26); retinal cell programmed cell death (3); embryonic eye morphogenesis (37); camera-type eye morphogenesis (195)
